Organism: Homo sapiens
Source: miEAA, GO Annotations indirect mature

microRNAs (38):
- hsa-miR-103a-3p
- hsa-miR-1228-3p
- hsa-miR-1272
- hsa-miR-1277-5p
- hsa-miR-1322
- hsa-miR-190a-3p
- hsa-miR-194-5p
- hsa-miR-221-3p
- hsa-miR-26b-5p
- hsa-miR-3074-5p
- hsa-miR-3122
- hsa-miR-335-5p
- hsa-miR-3616-3p
- hsa-miR-3913-5p
- hsa-miR-4436b-3p
- hsa-miR-4463
- hsa-miR-450a-1-3p
- hsa-miR-4632-5p
- hsa-miR-4662a-3p
- hsa-miR-4711-5p
- hsa-miR-4747-5p
- hsa-miR-4803
- hsa-miR-5011-5p
- hsa-miR-5196-5p
- hsa-miR-579-3p
- hsa-miR-6072
- hsa-miR-6513-5p
- hsa-miR-664b-3p
- hsa-miR-670-3p
- hsa-miR-6735-5p
- hsa-miR-6879-5p
- hsa-miR-6891-3p
- hsa-miR-7-5p
- hsa-miR-7112-3p
- hsa-miR-7702
- hsa-miR-7843-5p
- hsa-miR-8064
- hsa-miR-887-5p

microRNA set: glycine import across plasma membrane (GO:1903804)
